# spinocerebellar ataxia 8

Organism: Homo sapiens
Source: Alliance of Genome Resources disease annotations
Evidence codes: IAGP association of genotype and phenotype

An autosomal dominant cerebellar ataxia that is characterized by slowly progressive dysarthria, bradykinesia, nystagmus and loss of coordination, has material basis in mutation in the ATXN80S gene.

Associated genes (2):
- ATXN8 (ataxin 8): implicated, IAGP
- ATXN8OS (ATXN8 opposite strand lncRNA): implicated, IAGP

Identifier: DOID:0050959
Synonyms: SCA8; spinocerebellar ataxia type 8
Parent terms: is a autosomal dominant cerebellar ataxia
